ZNF677 (zinc finger protein 677)
Homo sapiens, ChEA3 tissue library, muscle

Content: genes co-expressed with the factor in samples of this tissue

Co-expressed genes (300):
ZFP82, ZNF626, MAP3K13, LYRM4, KRABD5, ZBTB8A, BET1, CCDC90B, ZNG1A, RPL23AP82, GRM7, MACC1, ZNF667, TRNT1, ZNF766, MPLKIP, ALG11, ZNF486, LRRC57, ZNF665, TMEM68, GOSR1, SLC13A5, EIF4E, EFCAB11,
ZNF829, TRAPPC2, METTL6, ZNF439, KHDC1, NME7, ZNF320, ZNF826P, STRC, ZNF382, CNOT2, ZNF585A, CCL28, SLC25A53, BBIP1, LRRD1, TSPAN10, ZNG1E, PPIP5K2, CRYBB2P1, CCDC158, C9orf85, CEP41, ZNF430, RRN3P1,
ZNF347, CFAP68, ZNF8, FAM227A, MARVELD2, KCNJ15, SLC4A8, NAALADL2, ZNF542P, ZBTB8B, TYW5, ZNF850, CTB-134H23.3, WHAMMP3, RP5-1000K24.2, FCRL2, CCDC171, SPEF2, CACNA1A, ALG14, MRPS17P1, CYP27C1, RPGRIP1L, EFHC1, ZNF793,
PAAF1, TCTN1, NEK5, PXYLP1, ZNF396, DNAH7, PCDH11X, KIN, DISP2, ZNF506, C2orf81, ODF2L, CDKL5, FAM221A, DNTTIP2, ZKSCAN3, ZNF583, HTN3, ZNF200, BCAS4, TSLIG3C, ZNF426, ZNF321P, A1BG, NPFFR1,
RP11-15G8.1, TRPM3, USP8, MOSPD2, ZNF765, LINC02898, DZANK1, RP11-153I24.5, ZNF599, TCAF2, ZNF470, GYG2P1, DDX25, MGAT4C, PPP5D1P, CFAP97D1, ZNF713, SFT2D2, TBC1D32, LLPH, EYS, TAT, ZFP14, RP11-566K19.12, ZDHHC15,
CA5A, SLC27A5, SCGB3A2, ZNG1C, GPALPP1, PRR3, KCNE4, ZNF43, LUZP2, CCDC122, EPPIN, KCNMB3, ZNF675, XKR9, NANOG, MTRFR, XKR4, TRIM73, CLEC2D, ZNF224, HELB, RP11-402K9.1, MYT1L, MYO3B, CYP4F8,
ZNF101, ZNF26, FUT9, ZNF562, OR4A14P, AC073065.3, ZNF493, LYPD5, OR7E94P, ZNF788P, PCDHA4, ADAMTSL3, TMEM45A, PYHIN1, RP11-749H20.3, LY9, ELAPOR1, TMPRSS11BNL, ZNF813, EXD1, CCR4, THUMPD1, LTO1, RP11-153M7.3, SACK1F,
RP11-722G7.1, INTU, ELOC, HERC2P8, KCNV1, MORN3, HYDIN, ACBD7, ZNF431, OR7D2, ORC4, ZNF674, CCDC148, HERC2P5, SCD5, CRIPTO3, ADH4, RP11-111M22.2, GNRHR2, ZNF483, SHC4, FAAP24, UGGT2, WDR31, NIBAN3,
MTCO1P25, SHCBP1L, ARHGAP42P5, GPR82, ZNF225, FSIP2, CCDC30, AK9, KLRD1, ASB3, WDPCP, ZNF480, TMEM170A, ZNF660, SPATA6L, TMEM67, SLFN12L, KIR3DX1, DDX18, ZNF429, TMEM212, SPMIP5, ARHGAP15, TEX9, CCDC144CP,
ZNF490, BLOC1S6, AP002962.1, NWD1, LDHAL6CP, TBC1D8B, SLC9A4, NOX5, ZNG1F, PACRGL, PARP11, CFAP221, CACNB4, SLCO1A2, SLC19A4P, EFCAB6, ZNF519, SPC25, SYT15, HSD17B2, SLC12A1, ANKRD36BP2, RPLP0P2, HAMP, CA5B,
IL1RAP, RP11-586D19.1, CEP126, EPS15P1, DNAL1, CEP43, SEC14L6, CEP89, MITD1, HTN1, PGBD2, ZNF492, POFUT3, CFAP69, CLN5, ADGRF1, RP11-307A17.2, IYD, SULT1B1, CCDC144A, HINFP, XRCC2, GLIPR1L2, PIWIL3, FRRS1L,
CFAP54, HTRA4, RASEF, SRD5A1, POTEI, GABRG3, GLRA3, ZNF99, SDR42E1, GSG1, MIPOL1, GRAMD4P3, NTRK3, LANCL3, MORC4, ZNF611, SLC44A3-AS1, TDRD12, OPHN1, MOBP, PUS7L, FAM151B, CTC-281F24.3, RD3, ZNF527
